Fanconi-Bickel Syndrome
Homo sapiens, DisGeNET, curated associations

UMLS: C3495427
Class: Disease or Syndrome

Associated genes (4):
- SLC2A2 (solute carrier family 2 member 2): score 0.80; CTD, GENOMICS_ENGLAND, ORPHANET, UNIPROT; 10 papers
- EHHADH (enoyl-CoA hydratase and 3-hydroxyacyl CoA dehydrogenase): score 0.30; CTD; 0 papers
- GPX3 (glutathione peroxidase 3): score 0.30; CTD; 1 papers
- SLC34A1 (solute carrier family 34 member 1): score 0.30; CTD; 0 papers
